# RAMOS-2G6-4C10

Organism: Homo sapiens
Source: Harmonizome dataset COSMIC Cell Line Gene Mutation Profiles
Set type: cell line
Association: gene-cell line associations by mutation of gene in cell line
Measurement: gene mutation by data aggregation

disease: Burkitts lymphoma (American) (Cell Line Ontology, CLO_0008740)

Genes (500):
ABCA13 ABCC12 ABCG5 ACIN1 ACOT4 ACOXL ACSL1 ACSM3 ADAMTS1 ADAMTS20 ADGB ADGRL2 ADGRV1 ADNP AGFG1 AGMO AGO4 AHNAK2 AK8 AKAP4 AKNA AKR1C2 ALDH18A1 ALPG AMBN
AMER2 ANK1 ANK2 ANKRD36C ANO7 ANP32CP AP1G2 APBA1 ARHGAP45 ARHGDIA ARHGEF33 ARHGEF4 ARMC3 ASH2L ASPH ATAD2B ATG16L2 ATG4C ATG9B ATP2A2 ATP8A1 ATRN AXL BAZ1A BBOX1
BCL11B BCL6 BCL6B BLTP3B BLVRA BMP5 C1QL3 C4A C4B CABP5 CACNA1B CACNA1S CAD CAMLG CASKIN2 CASP14 CASP8 CAST CBX8 CCDC102B CCDC136 CCDC85A CCN6 CCNG1 CCT6A
CCT8 CD33 CDC40 CDCP2 CDH10 CDH15 CEP131 CEP295 CFAP65 CFHR4 CGNL1 CHCHD4 CHD7 CHRNA4 CLDN17 CNKSR1 COG4 COL17A1 COL4A5 COL4A6 COL6A2 COLEC12 COX6A1P2 CR1 CR1L
CREBBP CROCC CSMD2 CYB5R2 CYP2E1 DBN1 DCBLD1 DCST2 DCSTAMP DDO DEF8 DGKI DHX15 DHX38 DIAPH3 DIP2A DLEC1 DMD DNAH11 DNAH7 DNAH8 DOCK9 DOT1L DPP9 DST
DTNB DUOX1 DYNLRB2 DYRK1B DYSF ECI1 ECPAS EEF2 EFR3A EFS EGFLAM EGR3 EML1 EP300 EPHA6 EPHA8 EPHB1 ERAP1 ERCC6 ERICH1 ERICH6 EXD1 EYA2 FADS3 FAM110A
FAM120A FAM193A FAP FASTKD1 FBH1 FBN1 FBXL13 FBXL18 FBXO24 FETUB FIG4 FKBPL FLACC1 FN1 FREM1 FSTL5 FUT6 G3BP1 GALNT17 GBF1 GFM2 GGT1 GLI3 GLYAT GON4L
GPATCH2 GPM6A GPR153 GPR158 GPR37 GRHL2 GRK5 GRM8 GSDMA GTF2H1 GTSE1 H1-8 H2AC20 HABP2 HAUS5 HEATR5B HFM1 HJV HLX HMBOX1 HMCN1 HMGN1 HOXB8 HYDIN IL1RAPL2
IL2 IL2RB IL36G IL36RN IPPK IRGC ITGA6 ITGB6 ITPR3 KANK4 KCNC2 KCTD20 KDM2B KIAA0586 KIF11 KIF13B KIF22 KIF4B KLF11 KLHDC4 KLHDC8A KLHL29 KLK8 KLRC3 KMO
KRT13 KRT23 L3MBTL3 L3MBTL4 LAMA2 LDAF1 LILRB5 LMOD1 LRIF1 LRP1B LRP5 LRRFIP1 LRRTM1 LTB4R2 MACF1 MAD1L1 MADD MAK MAP2K7 MAP4K4 MAPK7 MAPK8IP3 MARCHF4 MATR3 MAU2
MCUR1 MED1 MED24 MEOX1 MFSD6L MGAM MGAT3 MICAL2 MICAL3 MLH3 MLN MLX MLXIPL MMEL1 MMRN1 MPHOSPH10 MROH2B MTHFD1 MTPN MTUS2 MUC12 MUC4 MYH11 MYH6 MYH9
MYO10 MYO19 MYO3A MYO6 MYOZ1 NACA NAPSB NAV1 NCKAP5 NEFL NEK10 NEURL2 NLRP5 NOS1 NPAT NPRL3 NR1H3 NTRK3 NUF2 OBSCN OPTN OR4C15 OR4C6 OR4D6 OR5T3
OR7C2 OR8K3 P2RY11 PACS2 PACSIN2 PARP10 PASK PATJ PCDH10 PCDHB1 PCDHB16 PCLO PDE4B PDE4DIP PDGFRB PDIK1L PDZD2 PEBP4 PEX11B PGGHG PGR PHACTR3 PIGG PKD1L1 PLA2G4C
PLD1 PLOD1 PLXNA2 PMAIP1 PNMA2 POLI POLN POM121C POM121L2 POR POT1 PPAN-P2RY11 PPP2R1B PPP4R1L PRDM2 PSG1 PSG2 PSG9 PSMG1 PTCD3 PTPRB PWP2 RABGGTB RALGDS RASA1
RBPJL RCBTB1 REC8 RECQL4 REV3L RFPL4B RGS2 RIMBP2 RMND1 RPN2 RPS27A RTEL1 RTL4 RYR1 RYR3 S100A2 SACK1B SACK1H SBF1 SCEL SCN1A SCP2 SCUBE2 SDC2 SDCBP
SEMA4B SENP1 SERHL2 SERPINB11 SERPINB5 SFTPC SH3PXD2B SHLD2 SIGLEC5 SIRT5 SLC15A3 SLC25A33 SLC27A6 SLC2A10 SLC35B4 SLC37A1 SLC6A16 SLC6A6 SLCO1B7 SMARCA4 SMARCC2 SNX13 SNX7 SON SORCS1
SP4 SPATA21 SPON2 SRCIN1 SRGAP2 SRPRA ST13 STARD3 STIMATE STX10 STYK1 STYXL2 SUGP2 SUN3 SUPT7L SYT2 TACR2 TAF3 TCERG1L TCF3 TCHH TDRD9 TENM2 TENM4 TFAP2A
TGFBR1 TGM4 TH THBS1 THBS2 TICAM1 TIE1 TLCD4 TLE2 TLN1 TLR5 TMPRSS15 TNS1 TOPBP1 TOR1AIP2 TP53 TRAK2 TREM2 TRIM28 TRIM48 TRIM49C TRIML1 TRIOBP TRMT9B TRPC5
TRPM7 TRRAP TSC22D2 TTC21A TTC31 TTN TUBGCP2 UBA7 UBAC2 UCP3 UMODL1 UNC79 UPF2 URB1 USP42 VN1R4 VPS13C VPS33A VPS54 WDR53 WEE2 XRN2 YARS2 YBX1 ZBED4
ZC3H12C ZC3HAV1 ZDHHC13 ZEB1 ZFP3 ZFR2 ZNF267 ZNF276 ZNF354A ZNF415 ZNF442 ZNF445 ZNF560 ZNF561 ZNF567 ZNF629 ZNF669 ZNF691 ZNF705G ZNF716 ZNF75A ZSCAN10 ZSCAN4 ZSCAN5DP ZSWIM2
